high-density lipoprotein particle
Danio rerio, Gene Ontology annotations

A lipoprotein particle with a high density (typically 1.063-1.21 g/ml) and a diameter of 5-10 nm that contains APOAs and may contain APOCs and APOE; found in blood and carries lipids from body tissues to the liver as part of the reverse cholesterol transport process.

Identifier: GO:0034364
Synonyms: HDL complex; HDL particle; high-density lipoprotein class complex
Parent terms: is a plasma lipoprotein particle
Child terms with annotated genes: spherical high-density lipoprotein particle (1)
Aspect: cellular component
Evidence codes: IBA biological aspect of ancestor; IEA electronic annotation; ISS sequence or structural similarity

Genes annotated directly (2):
- saa (serum amyloid A): part of, IEA
- apoeb (apolipoprotein Eb): part of, ISS; IBA

Genes annotated directly: part of, IBA (4):
apoc1 apoa1b apoa1a zgc:162608

Further genes annotated to more specific terms (1):
apoc2
